microRNA set: GO0045162 clustering of voltage gated sodium channels
Species: Homo sapiens
Database: miEAA, miRWalk GO mature

microRNAs (4):
hsa-miR-1-3p, hsa-miR-155-5p, hsa-miR-16-5p, hsa-miR-708-5p
